microRNA set: ATP6V0A2
Species: Homo sapiens
Database: miEAA, miRTarBase mature

microRNAs (55):
hsa-miR-4786-5p, hsa-miR-548s, hsa-miR-3190-5p, hsa-miR-650, hsa-miR-3926, hsa-miR-1827, hsa-miR-3675-3p, hsa-miR-3130-3p, hsa-miR-6895-5p, hsa-miR-4284, hsa-miR-6511a-5p, hsa-miR-4722-5p, hsa-miR-24-3p, hsa-miR-7843-5p, hsa-miR-665, hsa-miR-219b-3p, hsa-miR-4436b-3p, hsa-miR-6499-3p, hsa-miR-4726-5p, hsa-miR-4768-3p, hsa-miR-6801-5p, hsa-miR-1183, hsa-miR-6849-3p, hsa-miR-4755-3p, hsa-miR-455-3p,
hsa-miR-4804-3p, hsa-miR-4695-5p, hsa-miR-377-5p, hsa-miR-6771-3p, hsa-miR-3158-5p, hsa-miR-1910-3p, hsa-miR-6735-5p, hsa-miR-4720-3p, hsa-miR-6879-5p, hsa-miR-873-3p, hsa-miR-4640-5p, hsa-miR-4537, hsa-miR-4761-3p, hsa-miR-3614-5p, hsa-miR-302f, hsa-miR-6086, hsa-miR-6721-5p, hsa-miR-2467-3p, hsa-miR-1283, hsa-miR-302a-5p, hsa-miR-4632-5p, hsa-miR-4257, hsa-miR-4754, hsa-miR-6516-5p, hsa-miR-6500-3p,
hsa-miR-7977, hsa-miR-3678-3p, hsa-miR-6840-3p, hsa-miR-3613-3p, hsa-miR-3612
